MAP4K5 (mitogen-activated protein kinase kinase kinase kinase 5)
Homo sapiens, KEA3, GTEx.coexp library

Content: genes co-expressed with the kinase across GTEx samples

Co-expressed genes (300):
TRIM33 GSN-AS1 XG TMEM117 KMT2E TARDBP AMOTL2 GNAI1 ITGB4 PUM2 PKP4-AS1 TUG1 FZD6 DNAJB14 PDS5A SLC39A6 MBOAT2 WNT2B AJUBA SH3PXD2B MXRA8 VGLL4 BTAF1 CPEB2 PPT2
TIMP2 PLEKHH2 SEMA4C SLC38A2 PRPF39 PLXNB3 ANKRD13C FRS2 SNX24 EPN2-AS1 EVC SMAD5 ZNHIT6 LMNA CARF EFS ELOVL7 KCTD11 KLF3 ARL10 ARFIP1 BPTF ATF7 COMMD2 AHNAK2
PRP4K GK5 GEMIN8 THAP9-AS1 LDB1 BNC2 RIN2 BDP1 PODNL1 ACVR2A CTDSPL2 AHR ATXN3 GNRH1 CSNK1E SASH1 FLNB CTTN PKN2 EGFR FER DVL2 QSER1 NIPBL DENND4C
ZNF662 SRRM1 NCBP3 IKZF5 KIDINS220 PHLDB1 ZNF665 DHX15 KLF8 GAB1 ADAMTS9-AS2 EXOC1 CHD9 DOCK9 JAG1 UHRF2 PHF2 ZNF260 LMCD1-AS1 PCNP SPTLC1 CEP44 SSBP2 POGK ZC2HC1A
MIDEAS VPS13B MMP14 ITGB8 TAOK1 SGMS1 DICER1 SLC44A1 DYNC1I2 CAND1 CTDSPL GOPC WDR75 CTTNBP2NL KLF6 LRRC58 YTHDC1 EPB41L2 RARG ZNF705EP SWAP70 DEGS1 PIAS3 PRRC2C RAI14
ARHGEF12 ZFP36L1 SLC25A43 AHNAK RHBDF1 COL16A1 FGD5-AS1 FRMD6 MYSM1 EXOSC10 HGSNAT P2RX7 TMEM43 LSM14A C1orf198 ANKRD50 TAS2R5 BCLAF1 ARHGAP12 DCAF17 TMEM98 SEMA5A PTPN12 ITPRID2 LRIG3
KIAA1328 KMT2A CNOT2 SLC2A1 PARD6G ANGEL2 SENP7 PTGFR MIB1 FKTN DOCK1 RAC1 HMGB1 MYOF ZNF326 EPN2 AEBP2 DZIP1L PDCD6IP TMEM128 DOCK7 TAF1 TULP3 RAB14 RBM25
STXBP3 VAMP3 INO80D GAL3ST4 FBXO28 KLHDC1 ANKFY1 RALBP1 DPY19L4 GNB4 CLDN1 ELOVL1 MED13L LDLRAD3 NDRG1 NAA25 VPS26A MON2 MORC3 LATS1 GLTP PHLDA3 CRTAP ENDOD1 SUN1
TANC1 TMTC3 FNTA EHBP1 CYP27C1 DTWD1 TJP1 CAMSAP2 HNRNPDL GPNMB TNKS2 PLD2 CHD6 MAML2 MYO1E PARD3B ZNF300 ATP10D SMARCE1 DST TET1 SH3D19 LRIG2 SAMD4B SFT2D2
ZNF343 NRBP2 ARHGEF10 REEP3 VANGL2 SFSWAP CREBZF PLLP EEA1 LAMA3 SOX10 SECISBP2L SNX33 DCAF16 GLI3 SS18 PTPN13 ZC3H6 CTNNA1 YAP1 CPSF6 LONRF1 MAF FGFR2 ZNF280D
PTAR1 RALGAPA1 TFAP2C ARL13B PAWR RBPJ SEPTIN10 SH3PXD2A RPL22 SENP6 U2SURP ROBO1 RPL7 NPHP3 ZNF621 LRRC1 FUBP3 PLEKHA8 PUM1 TMEM168 OGFRL1 PAXBP1 EGFL8 NOTCH2 MAP3K7
NUP54 NEMF GNG12 BRD10 VPS36 CD9 GPSM2 RPL10A NSD3 EVC2 ARID1B AFF4 TRIP6 TCF12 RNF217 ZNF644 APBB2 PHIP NAB1 ARHGEF37 WDR11 ZZZ3 FKBP9 KDSR TMEM87A
